GO term: multicellular organismal-level homeostasis
Species: Bos taurus
Database: Gene Ontology annotations
Description: Any process involved in the maintenance of an internal steady state at the level of the multicellular organism.
Identifier: GO:0048871
Parent terms: is a multicellular organismal process; is a homeostatic process
Child terms with annotated genes: temperature homeostasis (29); tissue homeostasis (76); homeostasis of number of cells (89); anatomical structure homeostasis (76); energy homeostasis (40); multicellular organismal-level chemical homeostasis (32)
Aspect: biological process
Evidence codes: IEA electronic annotation

Genes annotated directly (2):
- POC1B (POC1 centriolar protein B): involved in, IEA
- PPARGC1A (PPARG coactivator 1 alpha): involved in, IEA

Further genes annotated to more specific terms (244):
GFRAL, WFS1, SCNN1A, NAPSA, ADISSP, BPIFA1, ILDR1, CKB, MC5R, TNFAIP3, UCP1, EIF4G1, FREM2, AQP4, MBL1, NCKAP1L, AMPD2, SLC28A2, PKP3, FOXC1, SCT, UBAP2, STAT3, NPHP3, TRPM2,
PM20D1, UFL1, DOCK10, IRX3, NR4A3, MRAP2, ASCL3, CRB2, SLC25A5, CNTN2, INAVA, UCP2, GPR55, OMA1, TSKU, AMPD3, CLRN1, USH1C, FLCN, CARD9, MCHR1, HSPB1, MIP, XKR8, PPARD,
LYAR, NR1D1, CFTR, A0AAA9TJD5, MBL2, E1BAP8, TFR2, KCNQ1, ZFPM1, GPR183, TPP1, MIMS1, CEBPA, ST6GALNAC1, HBE1, SIRT1, NFKBIZ, ANGPT1, TAL1, HEATR3, ABCB10, FRAS1, TFF1, BBS1, ENHO,
TFRC, ALDH7A1, CDK5RAP3, PACS1, CD34, RCOR1, VPS54, HMGB1, SIT1, HBE2, APPL2, RP1, AVPR2, PPP2CA, A0AAA9SGM6, LSR, TLR9, ADGRF5, NOTCH1, SLC1A5, PROM1, SCX, GCNT2, GDF15, PRRC1,
EGR1, TMEM216, CCDC198, CDH23, HBA, STAT5B, GPBAR1, USH1G, SUV39H1, MYB, G6PD, METRNL, MEF2C, ZC3H8, HBZ, TFF2, EPO, CIDEA, AHSP, FLVCR1, HAS2, FTO, HCRT, HEPH, HSPA9,
WNK4, RRP8, CNGB1, LEPR, E1BEZ9, SRC, TUBA1A, RIPK3, ADGRV1, SCNN1B, TNFRSF11A, IL7, SORL1, ABCA3, TJP2, ZNHIT1, ANKH, PICALM, DLL1, TRAF6, HTR4, PLEK2, NEMP1, ACADVL, RPE65,
CDHR1, SMIM1, PRICKLE1, CASP3, UBAP2L, PCDH15, AQP1, CEBPG, TULP1, FREM1, ALDH1A1, KMT2E, FAS, SLC25A4, CL46, CX3CR1, STAT5A, COMP, BMP6, ANXA1, BCL6, TMEM63B, KIT, LOC107131172, HYAL2,
SLC15A4, GATA1, NAPEPLD, SLC25A38, AQP2, HBE4, SOD1, TJP3, PTK2B, SH2B3, PBLD, CXADR, RP1L1, YAP1, USP45, HCLS1, CDIN1, HBM, NXNL1, NXNL2, BAP1, SUCNR1, UCN3, SFTPD, GPR15LG,
MED1, A0AAF6YQ55, IL6, DMTN, LOC507201, STRAP, CD36, LEP, HBB, TMPRSS6, IL1B, HMOX1, IL10RA, NOD2, UCP3, DRAM2, S100B, GPR82, MTERF4, ACP5, JAK2, HBG, ATP5IF1, TMEM63A, A0AAF6YHR7,
VSIG1, TRAF3IP2, MPIG6B, FADD, UBA5, IL1A, RCN3, PPP2R1A, VPS13B, CL43, DNAJC28, IL17A, LPCAT3, CTSH, SLC2A1, F2R, TFF3, ALK, PIWIL4
